Neuron-specific vesicular protein calcyon (CALY)
Therapeutic Target Database, discontinued target

Gene: CALY
Synonyms: Neuronspecific vesicular protein calcyon; CALY
Function: Interacts with clathrin light chain A and stimulates clathrin self-assembly and clathrin-mediated endocytosis.

Drugs by highest clinical status
Discontinued in Phase 2: CY-208243 (activator)
Investigative: Apomorphine SL (activator)
